Organism: Rattus norvegicus
Source: miEAA, GO Annotations indirect mature

microRNAs (2):
- rno-miR-9a-5p
- rno-miR-29a-3p

microRNA set: Schwann cell development (GO:0014044)
